Compounds and their targets, Probes & Drugs
Organism: Homo sapiens

PD227068: LMNA (biochemical pActivity 4.75)
WAY-386488: LMNA (biochemical pActivity 4.75); ALOX12 (biochemical pActivity 4.5); RORC (biochemical pActivity 6.28)
WAY-115363: LMNA (biochemical pActivity 4.75); AMPC (biochemical pActivity 4.25)
PD233858: LMNA (biochemical pActivity 4.75); FTL (biochemical pActivity 4.4)
WAY-382640: LMNA (biochemical pActivity 4.75); GAA (biochemical pActivity 4.3)
PD226186: LMNA (biochemical pActivity 4.75); POLB (biochemical pActivity 5.55); TDP1 (biochemical pActivity 5.45)
PD061654: LMNA (biochemical pActivity 4.75); POLB (biochemical pActivity 6.55)
WAY-328268: LMNA (biochemical pActivity 4.75); RAB9A (biochemical pActivity 5.4)
WAY-273439: LMNA (biochemical pActivity 4.75); RORC (biochemical pActivity 4.45); TSHR (biochemical pActivity 4.7)
WAY-222900: LMNA (biochemical pActivity 4.75); RORC (biochemical pActivity 4.75); HPGD (biochemical pActivity 4.55)
PD232684: LMNA (biochemical pActivity 4.75); TAAR1 (cellular pActivity 5.74)
amiloxate: LMNA (biochemical pActivity 4.75); TDP1 (biochemical pActivity 4.1); FTL (biochemical pActivity 4.65)
PD226338: LMNA (biochemical pActivity 4.75); TP53 (biochemical pActivity 4.85)
WAY-388713: LMNA (biochemical pActivity 4.8)
PD229160: LMNA (biochemical pActivity 4.8)
PD229248: LMNA (biochemical pActivity 4.8)
PD230798: LMNA (biochemical pActivity 4.8)
PD232326: LMNA (biochemical pActivity 4.8); ALDH1A1 (biochemical pActivity 4.6); RAB9A (biochemical pActivity 5.6)
WAY-644925: LMNA (biochemical pActivity 4.8); ALDH1A1 (biochemical pActivity 4.65); MAPT (biochemical pActivity 4.75)
WAY-304202: LMNA (biochemical pActivity 4.8); AMPC (biochemical pActivity 4.1)
WAY-643331: LMNA (biochemical pActivity 4.8); AMPC (biochemical pActivity 5.65); PKM (biochemical pActivity 4.95)
WAY-381546: LMNA (biochemical pActivity 4.8); AMPC (biochemical pActivity 6.2); MAPT (biochemical pActivity 4.7)
PD226521: LMNA (biochemical pActivity 4.8); IMPA1 (biochemical pActivity 7.5); ALDH1A1 (biochemical pActivity 5.0)
WAY-346990: LMNA (biochemical pActivity 4.8); KDM4E (biochemical pActivity 4.4)
PD226039: LMNA (biochemical pActivity 4.8); MAPT (biochemical pActivity 5.75)
PD228125: LMNA (biochemical pActivity 4.8); TP53 (biochemical pActivity 7.7); MAPT (biochemical pActivity 5.1)
OSALMID: LMNA (biochemical pActivity 4.85)
Benzylparaben: LMNA (biochemical pActivity 4.85)
TRANEXAMIC ACID: LMNA (biochemical pActivity 4.85)
Mevalonolactone: LMNA (biochemical pActivity 4.85)
Quininic acid: LMNA (biochemical pActivity 4.85)
PD226729: LMNA (biochemical pActivity 4.85)
PD227644: LMNA (biochemical pActivity 4.85)
PD231331: LMNA (biochemical pActivity 4.85)
PD232312: LMNA (biochemical pActivity 4.85)
PD233893: LMNA (biochemical pActivity 4.85)
WAY-334224: LMNA (biochemical pActivity 4.85); ALDH1A1 (biochemical pActivity 4.55); TSHR (biochemical pActivity 4.4)
WAY-624482: LMNA (biochemical pActivity 4.85); ALDH1A1 (biochemical pActivity 4.65); RORC (biochemical pActivity 4.95)
PD132953: LMNA (biochemical pActivity 4.85); CYP1A2 (biochemical pActivity 5.8)
LEVALLORPHAN: LMNA (biochemical pActivity 4.85); HTT (biochemical pActivity 4.45)
